all-trans-retinyl-ester hydrolase, 11-cis retinol forming activity
Canis lupus familiaris, Gene Ontology annotations

Catalysis of the reaction: H2O + all-trans-retinyl ester = 11-cis-retinol + fatty acid.

Identifier: GO:0052885
Parent terms: is a carboxylic ester hydrolase activity
Aspect: molecular function
Evidence codes: EXP inferred from experiment; IBA biological aspect of ancestor; IDA direct assay; IEA electronic annotation; ISS sequence or structural similarity

Genes annotated directly (1):
- RPE65 (retinoid isomerohydrolase RPE65): enables, IDA PMID:16150724; EXP PMID:30628748; IBA; IEA; 1 more
